Organism: Xenopus laevis
Source: Alliance of Genome Resources disease annotations
Evidence codes: IEA electronic annotation

Associated genes (2):
- ldha.L (lactate dehydrogenase A L homeolog): implicated via orthology, IEA based on LDHA (Hsa)
- ldha.S (lactate dehydrogenase A S homeolog): implicated via orthology, IEA based on LDHA (Hsa)

Disease: glycogen storage disease XI
A glycogen storage disease that has material basis in homozygous mutation in the LDHA gene, which encodes lactate dehydrogenase, on chromosome 11p15.
Identifier: DOID:0061286
Synonyms: glycogenosis type XI; GLYCOGEN STORAGE DISEASE DUE TO LACTATE DEHYDROGENASE M-SUBUNIT DEFICIENCY; GSD11; GSD XI; lactate dehydrogenase A deficiency; lactate dehydrogenase deficiency type A
Parent terms: is a autosomal recessive disease; is a glycogen storage disease
